# PMC7299312-pgen.1008601.s017.xlsx-Endo I DM DE association-Unnamed 8 DMPK

Organism: Homo sapiens
Source: Enrichr library Rummagene kinases
Set type: gene sets mined from supplementary tables of open-access papers
Resource: https://rummagene.com/

Genes (70):
ACHE, AK5, ANKS1B, ANXA2, ANXA2P2, APBB2, ARHGAP44, CACNA1H, CBFA2T3, CFC1, CFC1B, CRB1, DDC, DSCAM, EIF5A2, EPHA5, EYA4, FOXN1, HLA-DRB1, HLA-DRB3, HLA-DRB4, HLA-DRB5, HOXD13, HTR3A, IRAG2,
KALRN, KAT6B, KHSRP, KIF1B, LAS1L, LNX1, LRRFIP2, MAGIX, MCTP1, MKX, MOBP, MRPL42, MSRB3, MUC16, MYH10, NIPAL3, NPAS3, NPR3, NUP62CL, NXN, OBSCN, OLFML2B, PCDHA6, PCDHA8, PDLIM5,
PHF21A, POLR3B, RARS1, REEP4, RNF38, RNGTT, RUNX1, SAMD8, SCML2, SLC16A4, SPATS2L, STAT3, SYT9, SZRD1, TRO, TSPOAP1, UNK, USP6NL, VGLL3, WLS

Study: PMC7299312
